ZNF253 (zinc finger protein 253)
Homo sapiens, ChEA3 tissue library, innate immunity

Content: genes co-expressed with the factor in samples of this tissue

Co-expressed genes (300):
FUBP1, PDS5B, BDP1, E2F5, ZNF714, ZNF286A, ZDBF2, ZFP30, RBBP4, ATF7IP, CEP97, SET, DDX6, ZNF568, SRSF10, ZNF644, CEP57, ZNF154, ZFP14, BCKDHB, MIGA1, SCAI, TLCD5, AKAP9, KAT6A,
SUDS3, OBI1, ZNF529, SKA2, ZNF605, ZNF721, NKAPD1, WDR17, GJC1, PUM1, UPF2, TMEM231, ARMH4, ZNF738, NEK1, ZNF292, PRPF38A, RPRD1A, GSTCD, BMPR1A, ARID4B, DMD, RFC1, ARB2A, ZNF91,
SLMAP, ZNF772, TNRC6B, TP53BP1, KIF27, DENR, C17orf75, MAGI2, DAAM1, MBD5, TRMT11, HSPA4L, XKR4, USP49, SMC3, TPR, ZNF260, RO60, TMEM67, ZNF766, CSNK2A1, WDR19, DENND5B, DNAJC18, ZNF677,
SANBR, ZNF264, SREK1, ZNF770, USP54, GPR137C, RBMX, RP11-722G7.1, LRRC49, ILDR2, APPBP2, TNRC6C, CCDC90B, CSPP1, RSPRY1, PTBP2, KMT2A, PM20D2, TNKS, NSD3, LRIG2, LIPG, ZNF470, HBS1L, MATCAP2,
FXR1, SETBP1, NHLRC2, FAM161A, UBXN7, DYNC2LI1, UBFD1, MACROD2, HNRNPH1, SLC12A2, HDAC2, EPHA4, TMEM106B, CPLANE1, SCRN3, C3orf70, NF1, RYR3, HACE1, GPRASP3, RHPN2, RALGPS2, CCP110, AASS, RAD17,
AP3B2, FBXO21, CLASP1, CBX5, KIAA1143, FAM169A, NUDT21, G3BP2, PTCH1, FER, IPO9, PANK1, IFT57, ZNF385D, DISP2, MRPL42, EIF4A2, PREPL, KCTD1, TBC1D32, ATRX, TNRC6A, TAF2, HAUS6, PCNX4,
PCDHA4, AGO3, KAT6B, IFT38, MBTD1, ZNF558, PNN, CNTNAP3B, ZMYM4, BBX, ZKSCAN1, YLPM1, MED28, CENPV, HNRNPR, GKAP1, PLCE1, PYGO1, RIMS1, IFT81, ZNF544, RSF1, TTLL7, GABRB3, CC2D2A,
OGA, CFAP263, SOCS7, TUT4, RFTN2, MINDY2, CWC27, INSYN1, CLCC1, ADGRV1, CCDC180, GPALPP1, CCDC40, ZC3H6, ALDH5A1, ZBTB35, HLTF, CEP290, CEP78, NONO, SCN1A, ZNF607, AFF3, UBE3A, ZNF322,
ALKBH8, SYT16, SERBP1, CHRM3, CSDE1, TBL1XR1, ORC2, ZNF197, FAM227A, CDH8, MKRN3, GTF2IRD2B, MTERF4, CCNB1IP1, STRBP, CAPRIN1, KLHL7, NUCKS1, CANX, GARNL3, PPM1E, NLGN4Y, ARSK, SMARCAD1, MSI2,
RPAIN, KLHL23, CTPS2, ZNF532, ZMYM2, JHY, ZNF320, ZFPM2, SCN8A, ZNF451, PEX11A, USP47, HSF2, CNKSR2, MATR3, DNAH7, ADNP, GARRE1, HECW1, RPGRIP1L, DPY19L3, RNF157, NPM1, TRIM37, GABRG3,
ACTR3B, TCF12, SNAPC3, RCOR3, PDCD4, RBMS3, TTBK2, UNC119B, GOLGB1, ZNF148, ARHGEF9, DLL3, PLEKHG4B, FBXO3, SVOP, DPY19L4, METTL6, KIDINS220, SPATS2, ZFP64, PAWR, PRKD1, SLC6A15, PRKAA2, NUCLEOLIN,
VLDLR, TARDBP, PAIP2B, RNMT, JMY, ANKRD26, ANGEL2, WDR47, ATRNL1, CA14, SEPTIN7, ZNF300, KLF12, GPHN, MIB1, KDM5B, ZNF512, CKAP5, NPHP1, FAM117B, SLC7A14, SMARCC1, FBXW8, POLR2B, FANCF
